Organism: Homo sapiens
Source: MSigDB 2026.2.Hs, GO biological process

Members (13):
ARF6 AURKB AURKC BIRC5 CDCA8 ECT2 EXOC7 INCENP KIF20B NUP62 RAB11A RAB11FIP3 WNK1

Gene list: GOBP_POSITIVE_REGULATION_OF_MITOTIC_CYTOKINESIS
positive regulation of mitotic cytokinesis
Exact source: GO:1903490
